ATAD3C (Homo sapiens): relations recorded in curated interaction databases

ATAD3C interacts with AURKB (BioGRID) [PMID 31586073]; BRD1 (IntAct/BioGRID) [PMID 24981860]; CIT (BioGRID) [PMID 31586073]; COMMD1 (IntAct/BioGRID) [PMID 28514442, 33961781]; CUL7 (BioGRID) [PMID 31343991]; DKK3 (IntAct/BioGRID) [PMID 28514442, 33961781]; DLST (IntAct/BioGRID) [PMID 29128334]; ESR1 (IntAct) [PMID 21182203]; FOXO1 (BioGRID) [PMID 36964488]; GDE1 (BioGRID) [PMID 26186194, 33961781]; HSPA8 (IntAct/BioGRID) [PMID 29568061]; KIF14 (BioGRID) [PMID 31586073]; KIF20A (BioGRID) [PMID 31586073]; KIF23 (BioGRID) [PMID 31586073]; KRT17 (BioGRID) [PMID 29859926]; MAGEA3 (BioGRID) [PMID 31267705]; MCM2 (BioGRID) [PMID 25963833]; MEPCE (BioGRID) [PMID 29845934]; METTL14 (IntAct/BioGRID) [PMID 29507755]; PARD6B (BioGRID) [PMID 26186194]; PHKG2 (IntAct/BioGRID) [PMID 23455922]; PLCD4 (BioGRID) [PMID 33961781]; PLEKHA4 (BioGRID) [PMID 31091453]; PLEKHM3 (BioGRID) [PMID 33961781]; PRC1 (BioGRID) [PMID 31586073].
ATAD3C interacts with PRKN (BioGRID) [PMID 35256949]; PTH1R (BioGRID) [PMID 33961781]; RDH13 (BioGRID) [PMID 33961781]; TNIP1 (BioGRID) [PMID 36898370]; TRIM25 (BioGRID) [PMID 29117863].